Organism: Homo sapiens
Source: Enrichr library NCI-60 Cancer Cell Lines
Set type: genes highly expressed in a cancer cell line relative to other lines
Resource: http://biogps.org/downloads/

Genes (142):
ABCB8 ABCF3 ACKR3 ADAM12 ADAM19 ADAMTS2 AMPH ARHGAP35 ARHGEF1 ATP13A3 BAK1 BIN1 BMP1 BORCS6 BRF2 C1orf159 CCN4 CCNE2 CDCA8 CEACAM3 CENPI CEP250 CNOT3 COLGALT1 CSF1
CSNK1D CXCL12 CYTL1 DBP DDO DDX56 DHRS12 DMWD DNAJA1 DSE DVL3 DZIP1 ELF4 ELOA EMC1 EPO ERCC2 ERLIN2 EXTL3 FIRRM FKBP14 FLOT1 FNDC8 FXYD5 GALNT10
GFER GLI2 GMPS GRIN2C GTF2F2 HUS1 IKBKG IPO8 KCNC2 KDELR1 KDELR2 KDM4B KLF12 KLHDC8A KPNA1 KPNA4 LAMA1 LANCL2 LGI2 LINC02249 LOC100287008 MAP7D3 MASP2 MAU2 MDC1
MEGF6 MGAT1 MRPS12 MYH11 NCOR2 NCR3 NDST1 NEMP1 NRG1 NRL NSD2 NUP62 NYX OPA1 OPA3 P2RY11 PBK PCDHA10 PCM1 PGAP4 PKNOX2 PLAU PLK1 PLSCR2 PLXND1
PPP2CB PRKCA R3HCC1 RARA RBFOX2 RBM42 RCN3 SGF29 SH3BP4 SLC35D1 SLC39A14 SMAD3 SMC4 SMG7 SPHK2 SRRT STOML1 SYMPK SYNJ2 TAP2 TBC1D13 TEX30 TFDP1 THBS1 TMEM39B
TONSL TOR1A TPP2 TPRA1 U2AF2 WDR4 WDR55 WDR62 WNT5B XCR1 XPO6 XPO7 YKT6 ZNF576 ZNF592 ZSCAN32 ZXDB

Gene set: SF539
